Gene list: Medication ventolin inhaler 20003 1140861998
Species: Homo sapiens
Database: Enrichr library UK Biobank GWAS v1
Set type: genes mapped to variants associated with a trait
Resource: https://www.ukbiobank.ac.uk/tag/gwas/

Genes (24):
- BACH2 (BACH transcriptional regulator 2)
- BLTP1 (bridge-like lipid transfer protein family member 1)
- D2HGDH (D-2-hydroxyglutarate dehydrogenase)
- DDR1 (discoidin domain receptor tyrosine kinase 1)
- EMSY (EMSY transcriptional repressor, BRCA2 interacting)
- FLG (filaggrin)
- GATA3 (GATA binding protein 3)
- GSDMB (gasdermin B)
- HLA-B (major histocompatibility complex, class I, B)
- HLA-DQB1 (major histocompatibility complex, class II, DQ beta 1)
- IL21 (interleukin 21)
- IL33 (interleukin 33)
- IL33R (interleukin 33 receptor)
- KCNJ2 (potassium inwardly rectifying channel subfamily J member 2)
- MUC22 (mucin 22)
- PRRT1 (proline rich transmembrane protein 1)
- SLC7A10 (solute carrier family 7 member 10)
- SMAD3 (SMAD family member 3)
- STAT6 (signal transducer and activator of transcription 6)
- TLR1 (toll like receptor 1)
- TRIM26 (tripartite motif containing 26)
- TSLP (thymic stromal lymphopoietin)
- ZBTB10 (zinc finger and BTB domain containing 10)
- ZPBP2 (zona pellucida binding protein 2)
